# ZNF512

Organism: Homo sapiens
Source: miEAA, NPInter mature

microRNAs (44):
- hsa-miR-3168
- hsa-miR-3120-3p
- hsa-miR-526a-5p
- hsa-miR-935
- hsa-miR-101-3p
- hsa-miR-1468-5p
- hsa-miR-518d-3p
- hsa-miR-34a-3p
- hsa-miR-206
- hsa-miR-519a-3p
- hsa-miR-518f-3p
- hsa-miR-561-3p
- hsa-miR-3162-5p
- hsa-miR-584-5p
- hsa-miR-425-3p
- hsa-miR-330-3p
- hsa-miR-551b-3p
- hsa-miR-549a-3p
- hsa-miR-29b-1-5p
- hsa-miR-518e-3p
- hsa-miR-1-3p
- hsa-miR-668-3p
- hsa-miR-520c-3p
- hsa-miR-654-3p
- hsa-miR-29b-2-5p
- hsa-miR-7-1-3p
- hsa-miR-7-2-3p
- hsa-miR-601
- hsa-miR-522-3p
- hsa-miR-519b-3p
- hsa-miR-331-3p
- hsa-miR-613
- hsa-miR-524-3p
- hsa-miR-1257
- hsa-miR-150-3p
- hsa-miR-520d-3p
- hsa-miR-523-3p
- hsa-miR-3074-3p
- hsa-miR-519c-3p
- hsa-miR-218-2-3p
- hsa-miR-4305
- hsa-miR-335-3p
- hsa-miR-142-3p
- hsa-miR-4277
